# positive regulation of heterotypic cell-cell adhesion

Organism: Xenopus tropicalis
Source: Gene Ontology annotations
Aspect: biological process
Evidence codes: IBA biological aspect of ancestor

Any process that activates or increases the frequency, rate, or extent of heterotypic cell-cell adhesion.

Genes annotated directly: involved in, IBA (5):
- fga (fibrinogen alpha chain)
- fgb (fibrinogen beta chain)
- fgg (fibrinogen gamma chain)
- fgl1a (fibrinogen like 1A)
- fgl1b (fibrinogen like 1B)

Identifier: GO:0034116
Parent terms: is a positive regulation of cell-cell adhesion; is a regulation of heterotypic cell-cell adhesion
Regulates: positively regulates heterotypic cell-cell adhesion
